# MAP kinase scaffold activity

Organism: Mus musculus
Source: Gene Ontology annotations
Aspect: molecular function
Evidence codes: IBA biological aspect of ancestor; IDA direct assay; IEA electronic annotation; IMP mutant phenotype; IPI physical interaction; ISO sequence orthology; ISS sequence or structural similarity; NAS non-traceable author statement

The binding activity of a molecule that functions as a physical support for the assembly of a multiprotein mitogen-activated protein kinase (MAPK) complex. Binds multiple kinases of the MAPKKK cascade, and also upstream signaling proteins, permitting those molecules to function in a coordinated way. Bringing together multiple enzymes and their substrates enables the signal to be transduced quickly and efficiently.

Genes annotated directly (13):
- Sh3rf1 (SH3 domain containing ring finger 1): enables, IPI with Mapk8ip1 PMID:23963642
- Map2k1 (mitogen-activated protein kinase kinase 1): enables, IEA; ISO
- Ksr2 (kinase suppressor of ras 2): enables, IDA PMID:19560418; IEA
- Akap13 (A kinase anchor protein 13): enables, ISS; IBA; ISO
- Dusp19 (dual specificity phosphatase 19): enables, IDA PMID:11959862
- Mapk8ip2 (mitogen-activated protein kinase 8 interacting protein 2): enables, IBA; IEA; ISO
- Mapk8ip1 (mitogen-activated protein kinase 8 interacting protein 1): enables, NAS PMID:11562351; IBA; ISO; IEA
- Iqgap1 (IQ motif containing GTPase activating protein 1): enables, IEA; ISO
- Pxn (paxillin): enables, IDA PMID:14636584
- Mapk8ip3 (mitogen-activated protein kinase 8 interacting protein 3): enables, IDA PMID:10523642; IPI with Mapk8 PMID:10629060; IEA; IBA
- Spag9 (sperm associated antigen 9): enables, IDA PMID:15767678; IEA; IBA
- Ksr1 (kinase suppressor of ras 1): enables, IMP PMID:10409742; IDA PMID:19560418; IMP PMID:21102438; IEA
- Map2k2 (mitogen-activated protein kinase kinase 2): enables, ISO

Identifier: GO:0005078
Synonyms: MAP-kinase scaffold protein activity
Parent terms: is a signaling adaptor activity; is a protein complex scaffold activity
